Set: MP_ABNORMAL_REICHERT_S_MEMBRANE_MORPHOLOGY
Species: Mus musculus
Database: MSigDB 2026.2.Mm, Mammalian Phenotype Ontology
Description: any structural anomaly of the extraembryonic basement membrane that forms on the inner surface of the trophectoderm during placenta morphogenesis and is secreted by the distal parietal endoderm; required for the maternofetal exchange of nutrients and is important for the postgastrulation development
Exact source: MP:0003954

Members (16):
- Abi1 (abl interactor 1)
- Col4a1 (collagen, type IV, alpha 1)
- Dad1 (defender against cell death 1)
- Dag1 (dystroglycan 1)
- Fktn (fukutin)
- Htt (huntingtin)
- Lama1 (laminin, alpha 1)
- Plod3 (procollagen-lysine, 2-oxoglutarate 5-dioxygenase 3)
- Pofut2 (protein O-fucosyltransferase 2)
- Pomt1 (protein-O-mannosyltransferase 1)
- Pomt2 (protein-O-mannosyltransferase 2)
- Ptbp1 (polypyrimidine tract binding protein 1)
- Slc31a1 (solute carrier family 31, member 1)
- Smad4 (SMAD family member 4)
- Tfap2c (transcription factor AP-2, gamma)
- Ugcg (UDP-glucose ceramide glucosyltransferase)
